Organism: Homo sapiens
Source: Enrichr library Rare Diseases AutoRIF Gene Lists
Set type: genes associated with a disease
Resource: https://amp.pharm.mssm.edu/geneshot/

Genes (109):
CD4, LDB3, POMGNT1, MTOR, MYOD1, FER, TNF, CDKN2A, POMK, BAD, PABPN1, B3GALNT2, UTRN, FKRP, NUCLEOLIN, CD14, BAG3, HGS, RYR2, CAV1, POMT2, CDKN1A, DNAJB6, SSPN, SELENON,
FKTN, VCP, SMAD2, DAG1, TCAP, COIL, ANKRD1, COL6A1, DOK7, GFPT1, HNRNPA2B1, TRAPPC11, LMNA, POMT1, TG, MUSK, ANO5, SGCG, RYR3, EMD, SGCA, MIP, RYR1, DAP, NOS1,
RXYLT1, TTN, CSF1R, RAN, FGF1, CA2, MYOG, CTRL, DMD, FLNC, MYOF, ANXA2, GAL, CRPPA, AHNAK, CAVIN1, UFD1, STS, MYC, REN, GAA, KIT, MYOZ1, TRIM32, C2,
LAMA2, MYOT, NPLOC4, PAX7, GMPPB, SGCB, MMD, AQP4, HP, COL6A3, TPM3, DYSF, MSTN, TRIM72, SMAD3, DPM3, IL9, HNRNPA1, NFKBIA, SGCD, IKBKB, TGFB1, KY, CIC, COL6A2,
RHO, C3, MTM1, PLEC, OTOF, CAV3, PRKN, CAPN3, GNE

Gene list: Limb-girdle muscular dystrophy
